# PMC3082499__F5

Organism: Homo sapiens
Source: Harmonizome dataset PFOCR Pathway Figure Associations 2024
Set type: pathway
Association: protein-pathway associations extracted from figures in published literature
Measurement: association by literature curation

Anti-apoptotic mechanisms of Akt (Pathway Figure Optical Character Recognition, )

Genes (7):
BAD, BAX, MDM2, MTOR, RHEB, TSC1, TSC2

Study: PMC3082499
Link: https://pfocr.wikipathways.org/figures/PMC3082499__F5.html
